Organism: Homo sapiens
Source: Alliance of Genome Resources disease annotations
Evidence codes: IAGP association of genotype and phenotype

Associated genes (1):
- CACNA1C (calcium voltage-gated channel subunit alpha1 C): implicated, IAGP

Disease: long QT syndrome 8
A long QT syndrome characterized by a prolonged QT interval and polymorphic ventricular tachycardia (torsades de pointes) that has material basis in heterozygous mutation in the CACNA1C gene on chromosome 12p13.33.
Identifier: DOID:0110649
Synonyms: LQT8
Parent terms: is a autosomal dominant disease; is a long QT syndrome
